familial hyperinsulinemic hypoglycemia 7
Rattus norvegicus, Alliance of Genome Resources disease annotations

A hyperinsulinemic hypoglycemia characterized by autosomal dominant inheritance of postexercise hypoglycemia with marked hyperinsulinism that has material basis in mutation in the SLC16A1 gene on chromosome 1p13.2.

Identifier: DOID:0070214
Synonyms: EIHI; exercise-induced hyperinsulinemic hypoglycemia; exercise-induced hyperinsulinism; HHF7; hyperinsulinism due to monocarboxylate transporter 1 deficiency; hyperinsulinism due to SLC16A1 deficiency
Parent terms: is a autosomal dominant disease; is a hyperinsulinemic hypoglycemia
Evidence codes: IEA electronic annotation

Associated genes (2):
- Slc16a1 (solute carrier family 16 member 1): implicated via orthology, IEA based on SLC16A1 (Hsa)
- Ctns (cystinosin, lysosomal cystine transporter): implicated via orthology, IEA based on ERS1 (Sce)
